epithelial cell apoptotic process
Macaca mulatta, Gene Ontology annotations

Any apoptotic process in an epithelial cell.

Identifier: GO:1904019
Synonyms: epitheliocyte apoptotic process
Parent terms: is a apoptotic process
Child terms with annotated genes: type B pancreatic cell apoptotic process (2); hepatocyte apoptotic process (3); podocyte apoptotic process (1); lens fiber cell apoptotic process (1)
Aspect: biological process
Evidence codes: IEA electronic annotation

Genes annotated directly (1):
- NXPE3 (neurexophilin and PC-esterase domain family member 3): involved in, IEA

Further genes annotated to more specific terms (7):
- EDNRA (endothelin receptor type A)
- GSN (gelsolin)
- CASP6 (caspase 6)
- SIX3 (SIX homeobox 3)
- ATF2 (activating transcription factor 2)
- CAPN10 (calpain 10)
- RYR2 (ryanodine receptor 2)
